Organism: Macaca mulatta
Source: Gene Ontology annotations
Aspect: molecular function
Evidence codes: IEA electronic annotation

Genes annotated directly (1):
- TRMT1L (tRNA methyltransferase 1 like): enables, IEA

GO term: tRNA (guanine(27)-N2)-dimethyltransferase activity
Catalysis of the reaction: guanosine(27) in tRNA + 2 S-adenosyl-L-methionine = 2 H+ + N(2)-dimethylguanosine(27) in tRNA + 2 S-adenosyl-L-homocysteine.
Identifier: GO:0160248
Parent terms: is a N-methyltransferase activity; is a tRNA (guanine) methyltransferase activity
